Organism: Drosophila melanogaster
Source: TransmiR v3, literature

Regulated microRNAs, direction not stated (1):
- dme-mir-276a: PMID 21333734

Transcription factor: prd (paired)
